microRNA set: GAGGCUU
Species: Rattus norvegicus
Database: miEAA, miRBase Seed family mature

microRNAs (1):
- rno-miR-879-5p
